xylosyl alpha-1,3-xylosyltransferase activity
Canis lupus familiaris, Gene Ontology annotations

Catalyzes the reaction: UDP-alpha-D-xylose + [protein with EGF-like domain]-3-O-(alpha-D-xylosyl-(1->3)-beta-D-glucosyl)-L-serine = UDP + [protein with EGF-like domain]-3-O-(alpha-D-xylosyl-(1->3)-alpha-D-xylosyl-(1->3)-beta-D-glucosyl)-L-serine. The enzyme, found in animals and insects, is involved in the biosynthesis of the alpha-D-xylosyl-(1->3)-alpha-D-xylosyl-(1->3)- beta-D-glucosyl trisaccharide on epidermal growth factor-like (EGF- like) domains.

Identifier: GO:0140560
Parent terms: is a UDP-xylosyltransferase activity
Aspect: molecular function
Evidence codes: IBA biological aspect of ancestor; IEA electronic annotation

Genes annotated directly (1):
- XXYLT1 (xyloside xylosyltransferase 1): enables, IEA; IBA
